# PSMD11

Organism: Homo sapiens
Source: miEAA, NPInter mature

microRNAs (16):
- hsa-miR-1224-3p
- hsa-miR-877-3p
- hsa-miR-876-5p
- hsa-miR-324-3p
- hsa-miR-502-5p
- hsa-miR-185-3p
- hsa-miR-142-3p
- hsa-miR-501-3p
- hsa-miR-4644
- hsa-miR-3167
- hsa-miR-744-3p
- hsa-miR-4306
- hsa-miR-490-3p
- hsa-miR-93-3p
- hsa-miR-362-5p
- hsa-miR-10b-3p
